Organism: Nakaseomyces glabratus CBS 138
Source: Candida Genome Database phenotype annotations (part 9 of 9)
Aspect: observable

Genes whose perturbation gives this phenotype, continued:
- TAZ1: null, haploid, systematic mutation set PMID:32819971
- TBF1: null, haploid, systematic mutation set PMID:32819971
- TCB1: null, haploid, systematic mutation set PMID:32819971
- TCB3: null, haploid, systematic mutation set PMID:32819971
- TCD1: null, haploid, systematic mutation set PMID:32819971
- TCM62: null, haploid, systematic mutation set PMID:32819971
- TCO89: null, haploid, systematic mutation set PMID:32819971
- TDA10: null, haploid, systematic mutation set PMID:32819971
- TDA11: null, haploid, systematic mutation set PMID:32819971
- TDA2: null, haploid, systematic mutation set PMID:32819971
- TDA3: null, haploid, systematic mutation set PMID:32819971
- TDA4: null, haploid, systematic mutation set PMID:32819971
- TDA7: null, haploid, systematic mutation set PMID:32819971
- TDH3: null, haploid, systematic mutation set PMID:32819971
- TDP1 (tyrosyl-DNA phosphodiesterase 1): null, haploid, systematic mutation set PMID:32819971
- TEA1: null, haploid, systematic mutation set PMID:32819971
- TEC1: null, haploid, classical genetics PMID:34285314; null, haploid, systematic mutation set PMID:32819971
- TEC2: null, haploid, systematic mutation set PMID:32819971
- TED1: null, haploid, systematic mutation set PMID:32819971
- TEF1 (elongation factor 1-alpha): null, haploid, systematic mutation set PMID:32819971
- TEF4: null, haploid, systematic mutation set PMID:32819971
- TEL1: null, haploid, systematic mutation set PMID:32819971
- TEN1: null, haploid, systematic mutation set PMID:32819971
- TEP1: null, haploid, systematic mutation set PMID:32819971
- TES1: null, haploid, systematic mutation set PMID:32819971
- TEX1: null, haploid, systematic mutation set PMID:32819971
- TFB6: null, haploid, systematic mutation set PMID:32819971
- TFS1: null, haploid, systematic mutation set PMID:32819971
- TGL1: null, haploid, systematic mutation set PMID:32819971
- TGL2 (triglyceride lipase): null, haploid, systematic mutation set PMID:32819971
- TGL3: null, haploid, systematic mutation set PMID:32819971
- TGL4: null, haploid, systematic mutation set PMID:32819971
- TGL5: null, haploid, systematic mutation set PMID:32819971
- TGS1: null, haploid, systematic mutation set PMID:32819971
- THI20: null, haploid, systematic mutation set PMID:32819971
- THI3: null, haploid, systematic mutation set PMID:32819971; null, haploid, classical genetics PMID:37285346
- THI4: null, haploid, systematic mutation set PMID:32819971
- THI6: null, haploid, systematic mutation set PMID:32819971
- THI7: null, haploid, systematic mutation set PMID:32819971
- THI73: null, haploid, systematic mutation set PMID:32819971
- THI80: null, haploid, systematic mutation set PMID:32819971
- THO1: null, haploid, systematic mutation set PMID:32819971
- THO2: null, haploid, systematic mutation set PMID:32819971
- THP1: null, haploid, systematic mutation set PMID:32819971
- THP2: null, haploid, systematic mutation set PMID:32819971
- THP3: null, haploid, systematic mutation set PMID:32819971
- TIF3: null, haploid, systematic mutation set PMID:32819971
- TIF4631: null, haploid, systematic mutation set PMID:32819971
- TIF4632 (translation initiation factor eIF4G): null, haploid, systematic mutation set PMID:32819971
- TIM12: null, haploid, systematic mutation set PMID:32819971
- TIM13: null, haploid, systematic mutation set PMID:32819971
- TIM18: null, haploid, systematic mutation set PMID:32819971
- TIM21: null, haploid, systematic mutation set PMID:32819971
- TIM8: null, haploid, systematic mutation set PMID:32819971
- TIP41: null, haploid, systematic mutation set PMID:32819971
- TIR1: null, haploid, systematic mutation set PMID:32819971
- TIR2: null, haploid, systematic mutation set PMID:32819971
- TIR3: null, haploid, systematic mutation set PMID:32819971
- TIR6: null, haploid, systematic mutation set PMID:32819971
- TLC1: null, haploid, classical genetics PMID:19840797
- TLG1: null, haploid, systematic mutation set PMID:32819971
- TLG2: null, haploid, systematic mutation set PMID:32819971
- TMA108: null, haploid, systematic mutation set PMID:32819971
- TMA16: null, haploid, systematic mutation set PMID:32819971
- TMA17 (Tma17p): null, haploid, systematic mutation set PMID:32819971
- TMA19: null, haploid, systematic mutation set PMID:32819971
- TMA20: null, haploid, systematic mutation set PMID:32819971
- TMA22: null, haploid, systematic mutation set PMID:32819971
- TMA46: null, haploid, systematic mutation set PMID:32819971
- TMA64: null, haploid, systematic mutation set PMID:32819971
- TMA7: null, haploid, systematic mutation set PMID:32819971
- TMC1: null, haploid, systematic mutation set PMID:32819971
- TMH11: null, haploid, systematic mutation set PMID:32819971
- TMH18: null, haploid, systematic mutation set PMID:32819971
- TML25: null, haploid, systematic mutation set PMID:32819971
- TMN2: null, haploid, systematic mutation set PMID:32819971
- TMN3: null, haploid, systematic mutation set PMID:32819971
- TMS1: null, haploid, systematic mutation set PMID:32819971
- TMT1: null, haploid, systematic mutation set PMID:32819971
- TNA1: null, haploid, systematic mutation set PMID:32819971
- TNR1: null, haploid, systematic mutation set PMID:32819971
- TOF1: null, haploid, systematic mutation set PMID:32819971
- TOG1: null, haploid, classical genetics PMID:24657903; null, haploid, systematic mutation set PMID:32819971
- TOK1: null, haploid, systematic mutation set PMID:32819971
- TOM1: null, haploid, systematic mutation set PMID:32819971
- TOM20: null, haploid, systematic mutation set PMID:32819971
- TOM5: null, haploid, systematic mutation set PMID:32819971
- TOM6: null, haploid, systematic mutation set PMID:32819971
- TOM7: null, haploid, systematic mutation set PMID:32819971
- TOM70: null, haploid, systematic mutation set PMID:32819971
- TOM71: null, haploid, systematic mutation set PMID:32819971
- TOP1: null, haploid, systematic mutation set PMID:32819971
- TOS1: null, haploid, systematic mutation set PMID:32819971
- TOS2: null, haploid, systematic mutation set PMID:32819971
- TOS4: null, haploid, systematic mutation set PMID:32819971
- TOS6: null, haploid, systematic mutation set PMID:32819971
- TOS7: null, haploid, systematic mutation set PMID:32819971
- TOS8: null, haploid, systematic mutation set PMID:32819971
- TPA1: null, haploid, systematic mutation set PMID:32819971
- TPC1: null, haploid, systematic mutation set PMID:32819971
- TPD3: null, haploid, systematic mutation set PMID:32819971
- TPH3 (Tph3p): null, haploid, systematic mutation set PMID:32819971
- TPK2: null, haploid, systematic mutation set PMID:32819971
- TPK3: null, haploid, systematic mutation set PMID:32819971
- TPM1: null, haploid, systematic mutation set PMID:32819971
- TPN1: null, haploid, systematic mutation set PMID:32819971
- TPO1_1: null, haploid, systematic mutation set PMID:32819971; null, haploid, classical genetics PMID:26512119
- TPO1_2: null, haploid, classical genetics PMID:26512119; null, haploid, systematic mutation set PMID:32819971
- TPO3: null, haploid, systematic mutation set PMID:32819971; null, haploid, classical genetics PMID:24576949
- TPO4: null, haploid, systematic mutation set PMID:32819971; null, haploid, classical genetics PMID:33573089
- TPO5: null, haploid, systematic mutation set PMID:32819971
- TPP1: null, haploid, systematic mutation set PMID:32819971
- TPS2: null, haploid, systematic mutation set PMID:32819971; null, haploid, classical genetics PMID:39853120
- TPS3: null, haploid, systematic mutation set PMID:32819971
- TRE1: null, haploid, systematic mutation set PMID:32819971
- TRE2: null, haploid, systematic mutation set PMID:32819971
- TRF5: null, haploid, systematic mutation set PMID:32819971
- TRI1: null, haploid, systematic mutation set PMID:32819971
- TRK1: null, haploid, classical genetics PMID:27058598
- TRM10: null, haploid, systematic mutation set PMID:32819971
- TRM11: null, haploid, systematic mutation set PMID:32819971
- TRM112: null, haploid, systematic mutation set PMID:32819971
- TRM12: null, haploid, systematic mutation set PMID:32819971
- TRM13: null, haploid, systematic mutation set PMID:32819971
- TRM2: null, haploid, systematic mutation set PMID:32819971
- TRM3 (tRNA (guanosine(18)-2'-O)-methyltransferase): null, haploid, systematic mutation set PMID:32819971
- TRM44: null, haploid, systematic mutation set PMID:32819971
- TRM7: null, haploid, systematic mutation set PMID:32819971
- TRM732: null, haploid, systematic mutation set PMID:32819971
- TRM9: null, haploid, systematic mutation set PMID:32819971
- TRP1: null, haploid, systematic mutation set PMID:32819971; null, haploid, classical genetics PMID:8522176
- TRP2: null, haploid, systematic mutation set PMID:32819971
- TRP3: null, haploid, systematic mutation set PMID:32819971
- TRP4 (anthranilate phosphoribosyltransferase): null, haploid, systematic mutation set PMID:32819971
- TRP5: null, haploid, systematic mutation set PMID:32819971
- TRR1: null, haploid, systematic mutation set PMID:32819971; null, haploid, classical genetics PMID:37105080
- TRR2: null, homozygous diploid, classical genetics PMID:37105080; null, haploid, classical genetics PMID:37105080; null, haploid, systematic mutation set PMID:32819971
- TRS65: null, haploid, systematic mutation set PMID:32819971
- TRX2: null, haploid, classical genetics PMID:37105080; null, haploid, systematic mutation set PMID:32819971
- TRX3: null, haploid, classical genetics PMID:37105080; null, haploid, systematic mutation set PMID:32819971
- TSA1: null, haploid, systematic mutation set PMID:32819971
- TSC3 (Tsc3p): null, haploid, systematic mutation set PMID:32819971
- TSR3: null, haploid, systematic mutation set PMID:32819971
- TUF1: null, haploid, systematic mutation set PMID:32819971
- TUL1: null, haploid, systematic mutation set PMID:32819971
- TUM1: null, haploid, systematic mutation set PMID:32819971
- TUP1: null, haploid, systematic mutation set PMID:32819971
- TUP11: null, haploid, systematic mutation set PMID:32819971; null, haploid, classical genetics PMID:35341317
- TVP15: null, haploid, systematic mutation set PMID:32819971
- TVP18: null, haploid, systematic mutation set PMID:32819971
- TVP23: null, haploid, systematic mutation set PMID:32819971
- TVP38: null, haploid, systematic mutation set PMID:32819971
- TVS1: null, haploid, systematic mutation set PMID:32819971
- TWF1: null, haploid, systematic mutation set PMID:32819971
- TYE7: null, haploid, systematic mutation set PMID:32819971
- TYW1: null, haploid, systematic mutation set PMID:32819971
- TYW3 (tRNA methyltransferase TYW3): null, haploid, systematic mutation set PMID:32819971
- UBA3: null, haploid, systematic mutation set PMID:32819971
- UBC12: null, haploid, systematic mutation set PMID:32819971
- UBC13: null, haploid, systematic mutation set PMID:32819971
- UBC6: null, haploid, systematic mutation set PMID:32819971
- UBC7: null, haploid, systematic mutation set PMID:32819971
- UBC8: null, haploid, systematic mutation set PMID:32819971
- UBP1 (ubiquitin-specific protease UBP1): null, haploid, systematic mutation set PMID:32819971
- UBP10: null, haploid, classical genetics PMID:41481127; null, haploid, systematic mutation set PMID:32819971
- UBP12: null, haploid, systematic mutation set PMID:32819971
- UBP13: null, haploid, systematic mutation set PMID:32819971
- UBP14: null, haploid, systematic mutation set PMID:32819971
- UBP15: null, haploid, systematic mutation set PMID:32819971
- UBP16: null, haploid, systematic mutation set PMID:32819971
- UBP2: null, haploid, systematic mutation set PMID:32819971
- UBP3: null, haploid, systematic mutation set PMID:32819971; null, haploid, classical genetics PMID:30137659
- UBP6: null, haploid, systematic mutation set PMID:32819971
- UBP7: null, haploid, systematic mutation set PMID:32819971
- UBP8: null, haploid, systematic mutation set PMID:32819971; null, haploid, classical genetics PMID:41481127; null, haploid, classical genetics PMID:37844959
- UBR1: null, haploid, systematic mutation set PMID:32819971
- UBR2: null, haploid, systematic mutation set PMID:32819971
- UBS1: null, haploid, systematic mutation set PMID:32819971
- UBX2 (Ubx2p): null, haploid, systematic mutation set PMID:32819971
- UBX3 (clathrin-mediated endocytosis regulator UBX3): null, haploid, systematic mutation set PMID:32819971
- UBX4 (Ubx4p): null, haploid, systematic mutation set PMID:32819971
- UBX5: null, haploid, systematic mutation set PMID:32819971
- UBX7: null, haploid, systematic mutation set PMID:32819971
- UCC1 (Ucc1p): null, haploid, systematic mutation set PMID:32819971
- UFD2: null, haploid, systematic mutation set PMID:32819971
- UFD4: null, haploid, systematic mutation set PMID:32819971
- UFO1: null, haploid, systematic mutation set PMID:32819971
- UGA1: null, haploid, systematic mutation set PMID:32819971
- UGA2: null, haploid, systematic mutation set PMID:32819971
- UGO1: null, haploid, systematic mutation set PMID:32819971
- UIP4: null, haploid, systematic mutation set PMID:32819971
- UIP5: null, haploid, systematic mutation set PMID:32819971
- ULA1: null, haploid, systematic mutation set PMID:32819971
- ULP1: null, haploid, systematic mutation set PMID:32819971
- ULP2 (SUMO protease ULP2): null, haploid, systematic mutation set PMID:32819971
- UME1: null, haploid, systematic mutation set PMID:32819971
- UMP1: null, haploid, systematic mutation set PMID:32819971
- UPA2: null, haploid, systematic mutation set PMID:32819971
- UPC2A: null, haploid, classical genetics PMID:21199190; null, haploid, systematic mutation set PMID:32819971
- UPC2B: null, haploid, classical genetics PMID:21199190; null, haploid, systematic mutation set PMID:32819971
- UPF3 (Upf3p): null, haploid, systematic mutation set PMID:32819971
- UPS1: null, haploid, systematic mutation set PMID:32819971
- URA1 (dihydroorotate dehydrogenase): null, haploid, systematic mutation set PMID:32819971
- URA2: null, haploid, systematic mutation set PMID:32819971
- URA3: null, haploid, classical genetics PMID:10049916
- URA4: null, haploid, systematic mutation set PMID:32819971
- URA5: null, haploid, systematic mutation set PMID:32819971
- URC2: null, haploid, systematic mutation set PMID:32819971
- URE2: null, haploid, classical genetics, mutants grow slightly slower than parental controls PMID:21368275; null, haploid, systematic mutation set PMID:32819971
- URH1: null, haploid, systematic mutation set PMID:32819971
- URK1: null, haploid, systematic mutation set PMID:32819971
- URM1: null, haploid, systematic mutation set PMID:32819971
- URN1: null, haploid, systematic mutation set PMID:32819971
- USA1: null, haploid, systematic mutation set PMID:32819971
- USB1: null, haploid, systematic mutation set PMID:32819971
- USO1 (Uso1p): null, haploid, systematic mutation set PMID:32819971
- USV1: null, haploid, systematic mutation set PMID:32819971
- UTH1: null, haploid, systematic mutation set PMID:32819971
- UTP30: null, haploid, systematic mutation set PMID:32819971
- UTR1: null, haploid, systematic mutation set PMID:32819971
- UTR2: null, haploid, systematic mutation set PMID:32819971
- UTR4: null, haploid, systematic mutation set PMID:32819971
- VAC14: null, haploid, systematic mutation set PMID:32819971
- VAC17: null, haploid, systematic mutation set PMID:32819971
- VAC7: null, haploid, systematic mutation set PMID:32819971
- VAM3: null, haploid, systematic mutation set PMID:32819971
- VAM6: null, haploid, systematic mutation set PMID:32819971
- VAM7 (Vam7p): null, haploid, systematic mutation set PMID:32819971
- VAN1: null, haploid, systematic mutation set PMID:32819971
- VBA1 (Vba1p): null, haploid, systematic mutation set PMID:32819971
- VCX1: null, haploid, systematic mutation set PMID:32819971
- VFA1: null, haploid, systematic mutation set PMID:32819971
- VHC1: null, haploid, systematic mutation set PMID:32819971
- VHR2: null, haploid, systematic mutation set PMID:32819971
- VID21: null, haploid, systematic mutation set PMID:32819971
- VID24 (glucose-induced degradation complex subunit VID24): null, haploid, systematic mutation set PMID:32819971
- VID27: null, haploid, systematic mutation set PMID:32819971
- VID28: null, haploid, systematic mutation set PMID:32819971
- VID30: null, haploid, systematic mutation set PMID:32819971
- VIG9: null, haploid, systematic mutation set PMID:32819971
- VIP1: null, haploid, systematic mutation set PMID:32819971
- VIR1: null, haploid, systematic mutation set PMID:32819971
- VLD1: null, haploid, systematic mutation set PMID:32819971
- VMA13: null, haploid, systematic mutation set PMID:32819971
- VMA16: null, haploid, systematic mutation set PMID:32819971
- VMA7: null, haploid, systematic mutation set PMID:32819971
- VMS1: null, haploid, systematic mutation set PMID:32819971
- VNX1: null, haploid, systematic mutation set PMID:32819971
- VOA1 (Voa1p): null, haploid, systematic mutation set PMID:32819971
- VPH1: null, haploid, systematic mutation set PMID:32819971
- VPH2 (Vph2p): null, haploid, classical genetics PMID:30673768
- VPS1: null, haploid, systematic mutation set PMID:32819971
- VPS13: null, haploid, systematic mutation set PMID:32819971
- VPS15: null, haploid, classical genetics PMID:25223215; null, haploid, systematic mutation set PMID:32819971
- VPS17: null, haploid, systematic mutation set PMID:32819971
- VPS20: null, haploid, systematic mutation set PMID:32819971
- VPS21: null, haploid, systematic mutation set PMID:32819971
- VPS22: null, haploid, systematic mutation set PMID:32819971
- VPS23: null, haploid, systematic mutation set PMID:32819971
- VPS24: null, haploid, systematic mutation set PMID:32819971
- VPS25: null, haploid, systematic mutation set PMID:32819971
- VPS27: null, haploid, systematic mutation set PMID:32819971
- VPS28: null, haploid, systematic mutation set PMID:32819971
- VPS29: null, haploid, systematic mutation set PMID:32819971
- VPS3: null, haploid, systematic mutation set PMID:32819971
- VPS30: null, haploid, systematic mutation set PMID:32819971
- VPS34: null, haploid, classical genetics PMID:25223215
- VPS35: null, haploid, systematic mutation set PMID:32819971
- VPS36 (ESCRT-II subunit protein VPS36): null, haploid, systematic mutation set PMID:32819971
- VPS38: null, haploid, systematic mutation set PMID:32819971
- VPS4: null, haploid, systematic mutation set PMID:32819971
- VPS45: null, haploid, systematic mutation set PMID:32819971
- VPS5: null, haploid, systematic mutation set PMID:32819971
- VPS501: null, haploid, systematic mutation set PMID:32819971
- VPS53: null, haploid, systematic mutation set PMID:32819971
- VPS55: null, haploid, systematic mutation set PMID:32819971
- VPS60: null, haploid, systematic mutation set PMID:32819971
- VPS62: null, haploid, systematic mutation set PMID:32819971
- VPS64: null, haploid, systematic mutation set PMID:32819971
- VPS68: null, haploid, systematic mutation set PMID:32819971
- VPS70: null, haploid, systematic mutation set PMID:32819971
- VPS71: null, haploid, systematic mutation set PMID:32819971
- VPS72: null, haploid, systematic mutation set PMID:32819971
- VPS74: null, haploid, systematic mutation set PMID:32819971
- VPS75: null, haploid, systematic mutation set PMID:32819971
- VPS8: null, haploid, systematic mutation set PMID:32819971
- VPS9: null, haploid, systematic mutation set PMID:32819971
- VRP1: null, haploid, systematic mutation set PMID:32819971
- VSB1: null, haploid, systematic mutation set PMID:32819971
- VTA1: null, haploid, systematic mutation set PMID:32819971
- VTC5: null, haploid, systematic mutation set PMID:32819971
- VTS1: null, haploid, systematic mutation set PMID:32819971
- VVS1: null, haploid, systematic mutation set PMID:32819971
- WAR1: null, haploid, systematic mutation set PMID:32819971
- WHI3: null, haploid, systematic mutation set PMID:32819971
- WHI5: null, haploid, systematic mutation set PMID:32819971
- WIP1: null, haploid, systematic mutation set PMID:32819971
- WOR1: null, haploid, systematic mutation set PMID:32819971
- WSC4: null, haploid, systematic mutation set PMID:32819971
- WSS1: null, haploid, systematic mutation set PMID:32819971
- WWM1: null, haploid, systematic mutation set PMID:32819971
- XBP1: null, haploid, systematic mutation set PMID:32819971
- XDJ1: null, haploid, systematic mutation set PMID:32819971
- XKS1: null, haploid, systematic mutation set PMID:32819971
- XOG1: null, haploid, systematic mutation set PMID:32819971
- XPT1: null, haploid, systematic mutation set PMID:32819971
- XRS2: null, haploid, systematic mutation set PMID:32819971
- YAF9: null, haploid, systematic mutation set PMID:32819971
- YAK1: null, haploid, classical genetics PMID:15686569; null, haploid, systematic mutation set PMID:32819971
- YAP1801: null, haploid, systematic mutation set PMID:32819971
- YAP1802: null, haploid, systematic mutation set PMID:32819971
- YAP3 (Yap3p): null, haploid, systematic mutation set PMID:32819971
- YAP3b: null, haploid, systematic mutation set PMID:32819971
- YAP6: null, haploid, systematic mutation set PMID:32819971
- YAP7: null, haploid, classical genetics PMID:25732006; null, haploid, systematic mutation set PMID:32819971
- YAR1: null, haploid, systematic mutation set PMID:32819971
- YAT2: null, haploid, systematic mutation set PMID:32819971
- YBH3: null, haploid, systematic mutation set PMID:32819971
- YBP1: null, haploid, classical genetics PMID:21844193; null, haploid, systematic mutation set PMID:32819971
- YBT1: null, haploid, systematic mutation set PMID:32819971; null, haploid, classical genetics PMID:35038899
- YCA1: null, haploid, systematic mutation set PMID:32819971
- YCF1: null, haploid, classical genetics PMID:35038899; null, haploid, systematic mutation set PMID:32819971
- YCH1: null, haploid, systematic mutation set PMID:32819971
- YCK1 (serine/threonine protein kinase YCK1): null, haploid, systematic mutation set PMID:32819971
- YCK2: null, haploid, systematic mutation set PMID:32819971
- YCK3: null, haploid, systematic mutation set PMID:32819971
- YCP4: null, haploid, systematic mutation set PMID:32819971; null, haploid, classical genetics PMID:33630938
- YCX1: null, haploid, systematic mutation set PMID:32819971
- YDC1: null, haploid, systematic mutation set PMID:32819971
- YDJ1: null, haploid, systematic mutation set PMID:32819971
- YEF1: null, haploid, systematic mutation set PMID:32819971
- YEH1: null, haploid, systematic mutation set PMID:32819971
- YEH2: null, haploid, systematic mutation set PMID:32819971
- YEN1: null, haploid, systematic mutation set PMID:32819971
- YET1: null, haploid, systematic mutation set PMID:32819971
- YET3: null, haploid, systematic mutation set PMID:32819971
- YEY2: null, haploid, systematic mutation set PMID:32819971
- YFH1: null, haploid, systematic mutation set PMID:32819971
- YFH7: null, haploid, systematic mutation set PMID:32819971
- YFT2 (Yft2p): null, haploid, systematic mutation set PMID:32819971
- YGK1: null, haploid, systematic mutation set PMID:32819971
- YGK3: null, haploid, systematic mutation set PMID:32819971
- YGP1: null, haploid, systematic mutation set PMID:32819971
- YHB1: null, haploid, systematic mutation set PMID:32819971
- YHC3 (amino acid transporter YHC3): null, haploid, systematic mutation set PMID:32819971
- YHI1: null, haploid, systematic mutation set PMID:32819971
- YHI9: null, haploid, systematic mutation set PMID:32819971
- YHK8: null, haploid, systematic mutation set PMID:32819971
- YHM1: null, haploid, systematic mutation set PMID:32819971
- YHM2: null, haploid, systematic mutation set PMID:32819971
- YIA6: null, haploid, systematic mutation set PMID:32819971
- YIG1: null, haploid, systematic mutation set PMID:32819971
- YIH1: null, haploid, systematic mutation set PMID:32819971
- YIM1: null, haploid, systematic mutation set PMID:32819971
- YIP3: null, haploid, systematic mutation set PMID:32819971
- YIP4: null, haploid, systematic mutation set PMID:32819971
- YIP5: null, haploid, systematic mutation set PMID:32819971
- YJU3: null, haploid, systematic mutation set PMID:32819971
- YKE4 (Zn(2+) transporter YKE4): null, haploid, systematic mutation set PMID:32819971
- YKU70 (ATP-dependent DNA helicase YKU70): null, haploid, systematic mutation set PMID:32819971; null, haploid, classical genetics PMID:18836091
- YKU80: null, haploid, classical genetics PMID:17513567; null, haploid, systematic mutation set PMID:32819971; null, haploid, classical genetics PMID:18836091
- YLF2: null, haploid, systematic mutation set PMID:32819971
- YMC1: null, haploid, systematic mutation set PMID:32819971
- YMD8: null, haploid, systematic mutation set PMID:32819971
- YME1: null, haploid, systematic mutation set PMID:32819971
- YME2: null, haploid, systematic mutation set PMID:32819971
- YML6: null, haploid, systematic mutation set PMID:32819971
- YMR1 (phosphatidylinositol-3-phosphatase YMR1): null, haploid, systematic mutation set PMID:32819971
- YND1 (apyrase): null, haploid, systematic mutation set PMID:32819971
- YNG1: null, haploid, systematic mutation set PMID:32819971
- YNK1: null, haploid, systematic mutation set PMID:32819971
- YOP1: null, haploid, systematic mutation set PMID:32819971
- YOR1: null, haploid, classical genetics PMID:35038899; null, haploid, systematic mutation set PMID:32819971
- YOS9: null, haploid, systematic mutation set PMID:32819971
- YOX1: null, haploid, systematic mutation set PMID:32819971
- YPF1: null, haploid, systematic mutation set PMID:32819971
- YPK1: null, haploid, systematic mutation set PMID:32819971
- YPK2: null, haploid, systematic mutation set PMID:32819971
- YPK3: null, haploid, systematic mutation set PMID:32819971
- YPK9: null, haploid, systematic mutation set PMID:32819971
- YPQ1: null, haploid, systematic mutation set PMID:32819971
- YPQ2: null, haploid, systematic mutation set PMID:32819971
- YPR1: null, haploid, systematic mutation set PMID:32819971
- YPS1: null, haploid, classical genetics PMID:17456602
- YPS10: null, haploid, systematic mutation set PMID:32819971
- YPS11: null, haploid, systematic mutation set PMID:32819971
- YPS2: null, haploid, systematic mutation set PMID:32819971
- YPS3: null, haploid, systematic mutation set PMID:32819971
- YPS4: null, haploid, systematic mutation set PMID:32819971
- YPS5: null, haploid, systematic mutation set PMID:32819971
- YPS6 (pepsin-like aspartic protease): null, haploid, systematic mutation set PMID:32819971
- YPS7: null, haploid, systematic mutation set PMID:32819971
- YPS8: null, haploid, systematic mutation set PMID:32819971
- YPS9: null, haploid, systematic mutation set PMID:32819971
- YPT10: null, haploid, systematic mutation set PMID:32819971
- YPT11: null, haploid, systematic mutation set PMID:32819971
- YPT35: null, haploid, systematic mutation set PMID:32819971
- YPT52: null, haploid, systematic mutation set PMID:32819971
- YPT6: null, haploid, systematic mutation set PMID:32819971
- YPT7: null, haploid, systematic mutation set PMID:32819971
- YRA2: null, haploid, systematic mutation set PMID:32819971
- YRB30: null, haploid, systematic mutation set PMID:32819971
- YRM1: null, haploid, systematic mutation set PMID:32819971
- YRR1: null, haploid, classical genetics PMID:24657903; null, haploid, systematic mutation set PMID:32819971
- YSA1: null, haploid, systematic mutation set PMID:32819971
- YSC83: null, haploid, systematic mutation set PMID:32819971
- YSC84: null, haploid, systematic mutation set PMID:32819971
- YSP2: null, haploid, systematic mutation set PMID:32819971
- YSP3: null, haploid, systematic mutation set PMID:32819971
- YSR3: null, haploid, systematic mutation set PMID:32819971
- YSY6: null, haploid, systematic mutation set PMID:32819971
- YTA12: null, haploid, systematic mutation set PMID:32819971
- YTA6 (putative AAA family ATPase YTA6): null, haploid, systematic mutation set PMID:32819971
- YTA7: null, haploid, systematic mutation set PMID:32819971
- YTH1 (cleavage polyadenylation factor RNA-binding subunit YTH1): null, haploid, systematic mutation set PMID:32819971
- YUH1: null, haploid, systematic mutation set PMID:32819971
- YVC1: null, haploid, systematic mutation set PMID:32819971
- ZAP1 (Zap1p): null, haploid, classical genetics PMID:39494883
- ZCF15: null, haploid, systematic mutation set PMID:32819971
- ZCF16: null, haploid, classical genetics PMID:24657903; null, haploid, systematic mutation set PMID:32819971
- ZDS1: null, haploid, systematic mutation set PMID:32819971
- ZEO1: null, haploid, systematic mutation set PMID:32819971
- ZIP1: null, haploid, systematic mutation set PMID:32819971
- ZIP2: null, haploid, systematic mutation set PMID:32819971
- ZMS1: null, haploid, systematic mutation set PMID:32819971
- ZNG1: null, haploid, systematic mutation set PMID:32819971
- ZRC1: null, haploid, systematic mutation set PMID:32819971
- ZRG17: null, haploid, systematic mutation set PMID:32819971
- ZRG8: null, haploid, systematic mutation set PMID:32819971
- ZRT2: null, haploid, systematic mutation set PMID:32819971
- ZRT3: null, haploid, systematic mutation set PMID:32819971
- ZTA1: null, haploid, systematic mutation set PMID:32819971
- ZUO1: null, haploid, systematic mutation set PMID:32819971

Phenotype: viable
The ability to grow under standard growth conditions. For S. cerevisiae, this means that visible colonies are formed from single cells on complete glucose medium (YPD) plates at 30 deg C under normal atmospheric conditions.
Identifier: APO:0000113
Parent terms: is a essentiality
